TAL1_G1E_mm9_2
Mus musculus (genes given as human orthologs), Harmonizome dataset ENCODE Transcription Factor Binding Site Profiles

Set type: transcription factor binding site profile
Association: gene-transcription factor binding site profile associations by binding of transcription factor near transcription start site of gene in cell line
Measurement: transcription factor DNA-binding by ChIP-seq

Genes (535):
PDK1, ANKRD13A, DHDH, KLHL24, APLP2, ITGB2, THAP6, SLC16A10, BRD7, SLC4A1, ZNF526, AK8, MYCBP2, C1orf52, DUS2, SUSD6, MST1, KLF1, METTL3, TSPO2, RESF1, LYRM1, SHLD1, RBP2, NUP88,
SLC40A1, YPEL4, SDHAF2, EDA2R, DNAJC16, JADE1, CCDC186, H4C14, FAM227B, HLA-DMA, RAB30, RGS18, PGA5, MED13L, FXN, SLC26A11, MFSD2B, FLOT1, ABCB6, EIF5B, HHEX, SHMT2, NISCH, SPTY2D1, PRDX6,
MPHOSPH6, CCNI, SNORA44, JAK2, RNF186, PNO1, ABCC5, HMGB2, UGT1A6, PFKFB4, SIPA1, TUT4, GSE1, MND1, SEC24A, GALNT1, LMBR1, TMEM131L, SNORA16A, ERMAP, PF4, CCDC102A, ANKRD36, GRAP2, RNPC3,
VWA8, NMNAT2, TRIM5, CSK, EIF2AK1, TMEM179B, TRMT1L, STX11, ARHGEF40, SLC22A23, IER5, ANKRD61, VCL, HBE1, USP18, NDST2, ARHGAP25, DAGLB, INF2, UGP2, CA1, DONSON, ATP6V0E1, ALDH18A1, SLFN5,
TBC1D8, MCPH1, CTSE, PSME3, SNORA61, GUCD1, RABGEF1, DDX28, RYBP, DARS1, PKD1L2, APEH, CBFA2T3, WDSUB1, PIGV, PEF1, ALPK3, ZBTB39, SEPTIN1, LPIN1, SPN, GP1BA, SMYD1, CSF2RBP1, ELF5,
PRR13, RGS13, DNAJA3, METAP2, HECTD3, GP9, ART4, RHD, ST3GAL2, AGFG2, SNHG12, NXPE2, WBP2, NOB1, CLRN3, EPB41, RMDN3, ARHGAP4, GGCT, SLC34A3, ICAM4, TLNRD1, B9D2, GLRX5, PRDX2,
EIF3I, MKLN1, SHKBP1, CENPH, PYCR2, GP5, CCR1, PARP16, RNF167, SENP7, NATD1, MPP2, SCYL3, RABGAP1L, ADD1, H3C6, CHRM1, RIPPLY1, F2, RRAGA, SAMSN1, GDF9, BLOC1S2, HERC1, PI16,
PLAGL2, GTPBP2, DNAJB2, CRLF3, VTI1B, ROGDI, IL9R, TANGO2, GLO1, SLC35E2A, MGAT4B, OR2H2, SGF29, NLRP6, KRCC1, TMX1, FURIN, PLEKHA4, NSMAF, REC8, GYPA, GADD45A, SMIM5, BORA, BCL2L13,
ACP5, CEP55, SLC30A2, TEDC2, GRSF1, MS4A2, C6orf141, SLC43A3, PKHD1L1, MAP3K14, TMEM86B, ARK2N, CEP97, AMPH, CHD9, GGA1, IFRD2, SNX21, TBC1D15, HAUS4, TXNDC11, TNFRSF14, CCDC117, POGZ, HIGD1A,
SLC25A51, SLC26A1, NRGN, UBA7, PTPRVP, EPB42, STOM, ADGRE5, DENND2C, MYO1A, PRKAG1, YBX3, LONRF1, PANK4, S100Z, TSPAN32, GYPC, TCP11L2, RNASE6, DEPDC1B, TFR2, MYO9B, RABEP2, OPTC, CHD8,
BCAT2, DCUN1D3, SGSH, ZNF385A, ATP6V0A1, SFXN3, PPP1R13B, HEMGN, CPOX, ADAM21, HMBS, IFNGR2, CEP57, THAP4, FRRS1, CMAS, APPL2, RINT1, RPS26, TMEM234, LYL1, RIPOR1, MTF1, PARP1, RAC2,
EIF4G1, PDCD4, GATA1, CEP70, HAVCR2, ISCA1, FLT3LG, UROD, ACYP1, CCDC24, WWP2, RAB14, USP15, CPA3, PTPA, IL1B, IBA57, PPP1R15A, COG1, VPS37B, RHAG, LGMN, ASB6, KNL1, TNNC1,
CALHM2, ARHGEF25, MVB12B, CREG1, NCOA4, GNPTAB, SELENOI, TIPIN, TFRC, PTPN7, RNF139, RPP25, EFHD2, COMTD1, FYN, NIPSNAP2, NUDT19, ADGRG5, PHETA2, SLC25A11, NXF1, SOWAHA, PPP2R1B, RNASEL, RNF123,
RASAL1, BSG, SNORD19, GTF2IRD2, E2F1, SPTA1, SNCA, TMOD3, SFT2D2, CSF2RB, FAM234B, NEURL3, FYTTD1, AP2A1, AQP8, SNORD99, VARS1, CCDC171, ALG6, PITHD1, MZT1, TLK1, UGCG, DDIT3, DNAAF10,
SEC14L1, SLC46A3, CLCA1, CLCN3, CREBBP, EDEM3, NHLRC4, GPBAR1, ITGA2B, NFE2L2, SMIM13, FEN1, SCRT1, PPY, SMIM3, ZFYVE27, ARIH1, NXPE4, COX7A1, PRDX1, BRD9, DCAF5, GID8, CDC42EP4, PGM2L1,
AMFR, RNF121, PKLR, DSTN, ROM1, ERV3-1, TMEM258, MIR93, LCT, DCAF11, ANKFY1, CRYBA4, HECTD1, METTL6, EXOC7, TAF1C, BLVRB, FAM76B, TRAPPC9, PARL, PMF1, SWT1, S1PR1, RCSD1, CEACAM3,
TESPA1, UBE2F, CUEDC1, EVI5, ASIC4, CS, CLEC4E, SLC16A13, MIR106B, AGPAT5, MTFR1, ITGB3, PPOX, SNRPD3, PIGQ, EHF, CLCA2, C11orf91, ZBTB5, CD200R1L, SIK3, ORMDL3, NEURL1B, CLINT1, UBE2L6,
LRRC39, RBM43, GNAS-AS1, SDE2, BTAF1, PELO, TLCD4, TEAD3, TPRG1L, ATG4B, VAMP8, PIK3CB, SLC22A4, TMOD1, ERLN, EPOR, PTGER4, TRIM10, ABCG4, SLFN14, RPAIN, TRIP13, GRK5, DEDD2, COMMD7,
CALR, GCLM, AIRN, INTS6L, UBLCP1, LMO2, NOC3L, GPX1, TNFAIP2, ATP2B4, FADS3, ERO1A, NINJ1, ARHGDIB, SHQ1, ZNF790, NRAP, NPRL3, CCRL2, GAS2L1, TEF, HADH, TRIM56, EMC9, EML3,
SORD, LYPD8, PAK6, SLC25A21, EAF1, UTRN, WNK4, ACSS1, PGS1, PHF13, ATG4D, NDUFS5, CDK5RAP3, GSK3A, GFI1B, SYNE3, DAAM1, MBNL1, NIN, MARCHF6, POFUT1, CPSF7, RNF181, ZNF740, WRN,
TACO1, FGF2, MRPL15, KEL, SRSF5, ZFP1, TEX9, MYLK3, CYB5R3, DELE1, FAM91A1, TSPYL3, FCF1, NUTF2, TRPC2, KGD4, GTF2B, AREL1, ACHE, TREML2, PGLS, SLC7A5, NANP, TMEM14C, STK11,
SLC30A10, SCYL2, ABCC6, CLYBL, PKD2L2, IL40, SIN3A, CANX, IL4, SSX2IP
